SMARCC1 (SWI/SNF related BAF chromatin remodeling complex subunit C1) (part 1 of 9)
Homo sapiens, GTRD 20.06

Method: at least one ChIP-seq meta-cluster of the factor in the promoter, -1000 to +100 bp from the transcription start site

Bound genes (27028):
5S_rRNA 7SK A1BG A1BG-AS1 A1CF A2M A2M-AS1 A2ML1 A3GALT2 A4GALT AAAS AACS AADAC AADACP1 AADAT AAGAB AAK1 AAMDC AAMP AANAT AAR2 AARD AARS1 AARS1P1 AARS2
AARSD1 AASDH AASDHPPT AASS AATBC AATF ABALON ABAT ABCA1 ABCA10 ABCA11P ABCA12 ABCA13 ABCA15P ABCA17P ABCA2 ABCA3 ABCA4 ABCA5 ABCA6 ABCA7 ABCA8 ABCA9 ABCB1 ABCB10
ABCB6 ABCB7 ABCB8 ABCB9 ABCC1 ABCC10 ABCC11 ABCC12 ABCC2 ABCC3 ABCC4 ABCC5 ABCC5-AS1 ABCC6 ABCC6P2 ABCC8 ABCC9 ABCD1 ABCD2 ABCD3 ABCD4 ABCE1 ABCF1 ABCF2 ABCF3
ABCG1 ABCG2 ABCG4 ABCG8 ABHD1 ABHD10 ABHD11 ABHD12 ABHD12B ABHD13 ABHD14A ABHD14A-ACY1 ABHD14B ABHD15 ABHD16A ABHD17A ABHD17B ABHD17C ABHD18 ABHD2 ABHD3 ABHD4 ABHD5 ABHD6 ABHD8
ABI1 ABI2 ABI3 ABI3BP ABITRAM ABL1 ABL2 ABLIM1 ABLIM2 ABLIM3 ABR ABRACL ABRAXAS1 ABRAXAS1P1 ABRAXAS2 ABT1 ABTB1 ABTB2 ABTB3 AC000035.1 AC000067.1 AC000372.1 AC000403.1 AC001226.1 AC002064.2
AC002091.1 AC002128.2 AC002310.2 AC002310.4 AC002368.1 AC002384.1 AC002401.1 AC002456.1 AC002470.1 AC002480.1 AC002480.2 AC002480.4 AC002558.2 AC003009.1 AC003035.2 AC003043.1 AC003101.2 AC003102.1 AC003659.1 AC003685.1 AC003965.2 AC003982.1 AC003986.2 AC003991.1 AC004053.1
AC004054.1 AC004069.1 AC004080.1 AC004147.5 AC004156.1 AC004160.1 AC004223.2 AC004231.3 AC004233.1 AC004233.2 AC004233.3 AC004241.4 AC004257.1 AC004466.2 AC004471.1 AC004492.1 AC004522.3 AC004528.2 AC004542.1 AC004584.1 AC004691.1 AC004702.1 AC004771.3 AC004771.4 AC004803.1
AC004817.3 AC004825.2 AC004832.5 AC004837.2 AC004839.2 AC004854.2 AC004869.2 AC004870.2 AC004870.4 AC004895.1 AC004908.2 AC004908.3 AC004917.1 AC004975.2 AC005005.3 AC005008.2 AC005013.1 AC005070.3 AC005096.1 AC005100.1 AC005154.4 AC005160.1 AC005162.2 AC005180.1 AC005180.2
AC005224.1 AC005225.2 AC005229.4 AC005256.1 AC005280.1 AC005288.1 AC005307.1 AC005323.1 AC005323.2 AC005324.5 AC005332.1 AC005332.4 AC005332.6 AC005342.1 AC005342.2 AC005355.1 AC005379.1 AC005381.1 AC005391.1 AC005392.3 AC005393.1 AC005479.2 AC005482.1 AC005486.1 AC005519.1
AC005520.5 AC005523.1 AC005537.1 AC005540.1 AC005550.1 AC005592.1 AC005597.1 AC005606.1 AC005606.2 AC005609.4 AC005609.5 AC005614.1 AC005618.1 AC005625.1 AC005632.3 AC005692.2 AC005696.1 AC005703.1 AC005703.2 AC005736.2 AC005740.4 AC005746.2 AC005753.1 AC005759.1 AC005776.2
AC005779.2 AC005785.1 AC005786.2 AC005789.1 AC005837.4 AC005856.1 AC005863.1 AC005884.2 AC005912.2 AC005920.1 AC005920.2 AC005920.3 AC005920.4 AC005921.2 AC005972.1 AC005972.3 AC006026.3 AC006058.3 AC006076.1 AC006111.1 AC006111.2 AC006115.1 AC006116.9 AC006157.1 AC006159.1
AC006159.2 AC006213.2 AC006238.1 AC006435.1 AC006435.3 AC006441.3 AC006449.2 AC006449.6 AC006450.1 AC006482.1 AC006483.2 AC006504.1 AC006504.7 AC006511.4 AC006566.1 AC006581.1 AC006946.3 AC006960.3 AC006974.1 AC007029.1 AC007036.1 AC007036.3 AC007100.1 AC007220.1 AC007221.1
AC007223.1 AC007250.1 AC007285.2 AC007375.3 AC007383.3 AC007403.1 AC007405.2 AC007405.3 AC007463.1 AC007485.1 AC007491.1 AC007493.2 AC007495.1 AC007496.1 AC007496.2 AC007513.1 AC007527.1 AC007527.2 AC007563.2 AC007566.1 AC007601.2 AC007620.2 AC007637.1 AC007638.1 AC007656.2
AC007663.3 AC007663.4 AC007684.2 AC007686.3 AC007780.1 AC007785.1 AC007834.1 AC007879.2 AC007879.3 AC007881.2 AC007881.3 AC007922.1 AC007922.2 AC007950.2 AC007952.6 AC007953.1 AC007991.3 AC007996.1 AC008011.2 AC008060.2 AC008060.4 AC008063.2 AC008080.3 AC008083.3 AC008115.1
AC008115.3 AC008121.2 AC008147.1 AC008149.1 AC008250.2 AC008277.1 AC008280.3 AC008403.3 AC008406.2 AC008406.3 AC008429.3 AC008434.1 AC008438.2 AC008440.3 AC008443.3 AC008443.4 AC008494.3 AC008507.2 AC008522.1 AC008539.1 AC008543.5 AC008569.1 AC008572.1 AC008581.1 AC008588.1
AC008592.2 AC008608.2 AC008622.2 AC008655.2 AC008662.1 AC008662.2 AC008663.3 AC008667.1 AC008667.3 AC008667.4 AC008676.1 AC008686.1 AC008700.1 AC008703.1 AC008705.2 AC008734.2 AC008735.1 AC008735.2 AC008737.3 AC008738.1 AC008738.3 AC008738.5 AC008750.5 AC008759.2 AC008759.3
AC008761.1 AC008763.1 AC008764.5 AC008764.6 AC008764.7 AC008799.2 AC008805.2 AC008808.2 AC008840.1 AC008870.1 AC008875.1 AC008894.1 AC008897.2 AC008897.3 AC008937.1 AC008957.3 AC008966.2 AC008972.1 AC008993.3 AC009041.1 AC009041.4 AC009053.2 AC009055.2 AC009061.1 AC009063.1
AC009065.7 AC009086.2 AC009088.3 AC009093.2 AC009093.4 AC009093.6 AC009097.4 AC009102.1 AC009102.2 AC009118.1 AC009118.2 AC009119.2 AC009120.4 AC009126.1 AC009127.1 AC009133.2 AC009133.4 AC009137.1 AC009148.1 AC009159.2 AC009163.4 AC009163.6 AC009163.7 AC009166.1 AC009227.2
AC009229.3 AC009248.2 AC009269.3 AC009271.1 AC009292.2 AC009309.1 AC009318.2 AC009320.1 AC009336.1 AC009403.2 AC009464.1 AC009486.1 AC009487.1 AC009487.3 AC009495.1 AC009495.3 AC009509.2 AC009511.2 AC009522.1 AC009560.1 AC009570.1 AC009630.2 AC009656.1 AC009686.1 AC009720.1
AC009743.1 AC009754.1 AC009779.5 AC009806.1 AC009812.1 AC009831.1 AC009902.3 AC009950.1 AC009951.5 AC009961.1 AC009988.1 AC010132.4 AC010163.1 AC010168.2 AC010198.1 AC010201.1 AC010205.1 AC010207.1 AC010223.1 AC010271.2 AC010273.2 AC010273.3 AC010280.1 AC010280.3 AC010319.3
AC010319.5 AC010320.1 AC010327.5 AC010328.1 AC010333.3 AC010335.1 AC010336.1 AC010336.2 AC010336.3 AC010387.1 AC010401.1 AC010401.2 AC010445.1 AC010463.3 AC010487.3 AC010504.1 AC010511.1 AC010542.2 AC010542.4 AC010547.2 AC010632.1 AC010654.1 AC010719.1 AC010735.2 AC010737.1
AC010745.4 AC010761.1 AC010761.2 AC010761.5 AC010761.6 AC010768.2 AC010768.4 AC010776.3 AC010834.1 AC010834.3 AC010883.1 AC010894.3 AC010907.1 AC010907.2 AC010913.1 AC010973.2 AC010976.1 AC010980.1 AC010997.2 AC010997.3 AC010997.5 AC011243.1 AC011257.1 AC011287.2 AC011374.1
AC011389.2 AC011445.1 AC011445.2 AC011450.1 AC011455.1 AC011466.1 AC011466.3 AC011468.5 AC011474.2 AC011481.1 AC011495.3 AC011498.1 AC011498.3 AC011500.3 AC011511.3 AC011516.1 AC011518.1 AC011586.1 AC011595.2 AC011601.1 AC011603.3 AC011611.2 AC011700.1 AC011726.3 AC011731.1
AC011753.2 AC011773.1 AC011773.2 AC011815.1 AC011891.2 AC011933.4 AC012038.1 AC012055.1 AC012065.1 AC012070.1 AC012150.1 AC012150.2 AC012186.2 AC012213.2 AC012291.2 AC012306.2 AC012307.1 AC012313.7 AC012313.9 AC012358.3 AC012366.1 AC012368.1 AC012370.1 AC012409.1 AC012409.4
AC012442.2 AC012456.2 AC012462.2 AC012485.1 AC012506.2 AC012507.3 AC012508.1 AC012508.2 AC012531.1 AC012560.1 AC012615.1 AC012615.4 AC012615.5 AC012640.3 AC012645.4 AC012653.2 AC012676.1 AC012676.3 AC013356.3 AC013394.1 AC013401.1 AC013403.2 AC013451.2 AC013472.2 AC013480.1
AC013509.1 AC013546.1 AC013549.4 AC013553.4 AC013565.3 AC013652.2 AC013724.1 AC013726.1 AC013731.1 AC013762.1 AC015522.1 AC015712.1 AC015712.7 AC015726.1 AC015726.2 AC015795.1 AC015802.3 AC015802.4 AC015802.5 AC015813.1 AC015813.4 AC015818.2 AC015819.2 AC015845.2 AC015849.2
AC015849.3 AC015871.4 AC015878.2 AC015908.4 AC015911.2 AC015911.3 AC015911.5 AC015912.1 AC015912.3 AC015917.2 AC015936.2 AC015961.2 AC015967.1 AC015987.1 AC016027.1 AC016257.1 AC016383.1 AC016405.1 AC016405.2 AC016526.4 AC016586.1 AC016700.3 AC016717.1 AC016722.3 AC016737.2
AC016738.1 AC016773.1 AC016813.1 AC016831.1 AC016831.5 AC016876.3 AC016877.3 AC016903.1 AC016907.2 AC016994.1 AC017002.1 AC017048.2 AC017048.3 AC017053.1 AC017083.1 AC017100.1 AC017104.1 AC017104.3 AC018358.1 AC018442.2 AC018521.2 AC018521.3 AC018521.4 AC018552.2 AC018552.3
AC018553.2 AC018558.1 AC018558.2 AC018607.1 AC018638.7 AC018653.1 AC018653.3 AC018680.1 AC018690.1 AC018697.1 AC018730.1 AC018761.1 AC018761.2 AC018761.3 AC018766.1 AC018904.2 AC018926.1 AC018926.2 AC019131.1 AC019186.1 AC019193.2 AC019197.1 AC019211.1 AC019254.1 AC019257.2
AC019349.1 AC020551.1 AC020558.1 AC020559.1 AC020658.5 AC020659.2 AC020661.2 AC020703.1 AC020718.1 AC020765.2 AC020891.1 AC020891.2 AC020900.1 AC020905.1 AC020910.5 AC020922.4 AC020928.2 AC020931.1 AC020934.2 AC020978.4 AC020978.5 AC021016.3 AC021188.1 AC021192.1 AC021231.1
AC021242.3 AC021422.1 AC021483.2 AC021491.1 AC021549.1 AC021594.1 AC021594.2 AC021785.1 AC021818.1 AC021979.2 AC022007.1 AC022034.4 AC022098.2 AC022098.4 AC022113.1 AC022146.2 AC022154.1 AC022167.1 AC022182.1 AC022201.2 AC022336.2 AC022364.1 AC022400.4 AC022447.6 AC022498.1
AC022509.3 AC022509.4 AC022511.1 AC022535.1 AC022613.2 AC022706.1 AC022784.3 AC022784.6 AC022884.1 AC022893.2 AC022916.1 AC022929.2 AC023115.1 AC023137.1 AC023158.1 AC023194.3 AC023300.1 AC023389.1 AC023469.2 AC023509.3 AC023510.1 AC023632.6 AC023790.2 AC023794.5 AC023813.1
AC023906.3 AC023908.1 AC023946.1 AC024028.1 AC024075.3 AC024267.6 AC024451.4 AC024575.1 AC024579.1 AC024581.1 AC024909.1 AC025031.4 AC025048.1 AC025154.1 AC025162.1 AC025162.2 AC025165.5 AC025171.5 AC025244.2 AC025257.1 AC025259.1 AC025262.1 AC025265.3 AC025271.4 AC025283.2
AC025287.2 AC025300.1 AC025370.1 AC025423.1 AC025423.4 AC025437.3 AC025437.4 AC025437.5 AC025442.1 AC025465.1 AC025465.2 AC025465.3 AC025566.1 AC025576.2 AC025580.3 AC025752.1 AC025754.1 AC025766.1 AC025810.1 AC025947.1 AC026124.1 AC026124.2 AC026191.1 AC026202.2 AC026202.3
AC026316.2 AC026333.3 AC026355.3 AC026401.1 AC026458.2 AC026461.3 AC026469.1 AC026471.1 AC026471.4 AC026471.5 AC026523.1 AC026583.1 AC026585.1 AC026620.1 AC026688.2 AC026691.1 AC026726.1 AC026765.2 AC026770.1 AC026780.1 AC026780.2 AC026785.3 AC026803.1 AC026803.2 AC026954.3
AC026992.1 AC027031.1 AC027031.2 AC027045.2 AC027088.1 AC027088.2 AC027237.4 AC027243.1 AC027243.2 AC027277.2 AC027288.1 AC027307.1 AC027307.3 AC027335.1 AC027373.1 AC027449.1 AC027601.3 AC027644.3 AC027682.4 AC027682.6 AC027702.1 AC027796.1 AC027801.1 AC027801.3 AC034102.3
AC034102.6 AC034198.2 AC034206.1 AC034223.1 AC036214.2 AC037459.3 AC037486.1 AC040170.1 AC040174.2 AC040904.1 AC040914.1 AC040934.1 AC044839.2 AC044849.1 AC046143.2 AC048341.2 AC048344.4 AC048383.1 AC051619.4 AC051619.6 AC051619.7 AC051619.8 AC051649.1 AC053503.5 AC055716.3
AC055717.2 AC055758.1 AC055811.1 AC055811.3 AC060234.1 AC060766.4 AC060766.6 AC061975.7 AC062004.1 AC062015.1 AC063962.1 AC063977.6 AC064801.1 AC064802.1 AC064805.1 AC064807.3 AC064836.3 AC067750.1 AC067751.1 AC067817.1 AC067817.2 AC067930.1 AC068025.1 AC068112.1 AC068205.1
AC068205.2 AC068234.3 AC068295.1 AC068389.1 AC068389.2 AC068418.1 AC068473.5 AC068580.1 AC068672.1 AC068672.3 AC068675.1 AC068724.1 AC068759.1 AC068768.1 AC068790.2 AC068790.6 AC068831.6 AC068888.2 AC068985.1 AC068987.2 AC069120.1 AC069148.1 AC069185.1 AC069209.1 AC069213.1
AC069280.1 AC069503.3 AC072039.2 AC072062.1 AC073023.1 AC073046.1 AC073050.1 AC073127.1 AC073263.1 AC073263.2 AC073283.2 AC073288.1 AC073288.2 AC073314.1 AC073323.1 AC073333.1 AC073342.2 AC073389.1 AC073476.4 AC073486.1 AC073508.3 AC073530.1 AC073610.2 AC073626.1 AC073651.1
AC073657.1 AC073842.1 AC073842.2 AC073869.3 AC073878.2 AC073896.4 AC073941.1 AC073957.1 AC074011.1 AC074031.1 AC074032.1 AC074044.1 AC074050.2 AC074135.1 AC074138.1 AC074194.1 AC074212.1 AC074254.1 AC074286.1 AC074327.1 AC074389.3 AC076968.1 AC078777.1 AC078778.1 AC078789.1
AC078795.3 AC078802.1 AC078828.1 AC078842.1 AC078846.1 AC078850.2 AC078851.1 AC078852.2 AC078880.1 AC078883.2 AC078905.1 AC078909.1 AC078909.2 AC078922.1 AC078929.1 AC078962.2 AC079054.1 AC079171.1 AC079174.1 AC079305.1 AC079305.3 AC079313.2 AC079336.1 AC079384.1 AC079414.3
AC079447.1 AC079598.1 AC079610.1 AC079684.1 AC079760.1 AC079763.1 AC079790.1 AC079793.1 AC079834.2 AC079896.1 AC079910.1 AC080013.3 AC080013.5 AC080038.2 AC080075.1 AC080078.1 AC080129.1 AC083801.2 AC083836.1 AC083843.2 AC083880.1 AC083900.1 AC084018.1 AC084018.2 AC084024.1
AC084036.1 AC084082.1 AC084116.1 AC084116.2 AC084125.1 AC084125.3 AC084262.1 AC084346.1 AC084365.1 AC084398.2 AC084706.1 AC084781.1 AC084782.3 AC084809.1 AC084864.1 AC084871.1 AC084876.1 AC084882.1 AC087164.1 AC087190.2 AC087235.2 AC087239.1 AC087257.1 AC087276.2 AC087280.2
AC087289.2 AC087289.5 AC087292.1 AC087354.1 AC087362.1 AC087388.1 AC087392.5 AC087393.2 AC087430.1 AC087501.1 AC087516.1 AC087521.3 AC087565.2 AC087588.2 AC087623.1 AC087623.2 AC087623.3 AC087683.2 AC087749.2 AC087752.3 AC087854.1 AC087893.2 AC089984.1 AC090023.2 AC090109.1
AC090115.1 AC090116.1 AC090150.2 AC090164.2 AC090186.1 AC090198.1 AC090206.1 AC090227.3 AC090360.1 AC090377.1 AC090409.1 AC090415.2 AC090503.2 AC090506.1 AC090527.3 AC090559.2 AC090572.3 AC090589.2 AC090607.5 AC090617.1 AC090617.2 AC090617.3 AC090630.1 AC090692.1 AC090791.1
AC090826.2 AC090844.2 AC090912.1 AC090922.1 AC090948.1 AC090948.2 AC090970.2 AC090971.1 AC090983.1 AC091045.1 AC091062.1 AC091096.1 AC091133.1 AC091133.3 AC091167.5 AC091173.1 AC091179.1 AC091180.5 AC091212.1 AC091271.1 AC091493.1 AC091564.2 AC091564.6 AC091705.1 AC091729.2
AC091736.1 AC091814.1 AC091820.2 AC091849.2 AC091962.1 AC091965.1 AC091979.2 AC092067.1 AC092068.1 AC092069.1 AC092112.1 AC092117.1 AC092119.2 AC092119.3 AC092120.1 AC092140.1 AC092142.2 AC092143.2 AC092155.1 AC092159.3 AC092162.2 AC092168.2 AC092171.4 AC092265.1 AC092279.1
AC092295.1 AC092336.1 AC092354.1 AC092354.2 AC092422.1 AC092431.1 AC092435.1 AC092435.3 AC092468.1 AC092535.4 AC092546.1 AC092567.1 AC092590.1 AC092611.2 AC092634.4 AC092652.2 AC092653.1 AC092667.1 AC092675.1 AC092675.2 AC092687.1 AC092687.2 AC092687.3 AC092720.1 AC092802.2
AC092807.1 AC092807.2 AC092807.3 AC092810.3 AC092811.1 AC092839.2 AC092920.1 AC092941.2 AC092944.1 AC092953.2 AC092958.2 AC093010.2 AC093072.1 AC093083.1 AC093152.1 AC093157.2 AC093248.1 AC093249.2 AC093277.1 AC093281.2 AC093283.1 AC093292.1 AC093297.1 AC093388.1 AC093424.1
AC093484.2 AC093503.1 AC093503.2 AC093510.2 AC093512.1 AC093523.1 AC093620.1 AC093627.1 AC093627.3 AC093642.1 AC093677.2 AC093702.1 AC093732.2 AC093734.1 AC093752.2 AC093821.1 AC093833.1 AC093843.1 AC093904.1 AC093904.4 AC093911.1 AC095057.2 AC095057.3 AC096536.2 AC096543.2
AC096577.1 AC096631.1 AC096649.1 AC096669.1 AC096677.2 AC096711.2 AC096736.1 AC096736.2 AC096745.2 AC096920.1 AC096992.2 AC096996.2 AC097358.2 AC097372.1 AC097381.3 AC097461.1 AC097478.1 AC097532.2 AC097534.1 AC097639.1 AC097641.2 AC097658.2 AC097724.1 AC098614.1 AC098828.2
AC098850.2 AC098934.4 AC099063.1 AC099066.1 AC099314.1 AC099343.2 AC099508.1 AC099508.2 AC099520.2 AC099524.1 AC099541.1 AC099554.1 AC099681.2 AC099684.3 AC099811.5 AC100778.1 AC100778.2 AC100778.3 AC100788.1 AC100791.1 AC100791.2 AC100791.3 AC100793.2 AC100793.4 AC100801.1
AC100814.1 AC100830.2 AC100830.3 AC100832.2 AC100835.1 AC100836.1 AC100861.2 AC100871.2 AC100872.2 AC102941.1 AC102945.1 AC103564.1 AC103591.3 AC103702.1 AC103724.3 AC103740.2 AC103769.1 AC103794.1 AC103808.2 AC103808.3 AC103808.5 AC103853.1 AC103855.3 AC103925.1 AC103952.1
AC103987.2 AC103993.1 AC104113.1 AC104123.1 AC104135.1 AC104187.1 AC104316.2 AC104365.3 AC104389.2 AC104389.5 AC104411.1 AC104461.1 AC104463.1 AC104472.1 AC104506.1 AC104521.1 AC104532.2 AC104564.2 AC104564.3 AC104564.4 AC104564.5 AC104623.1 AC104640.1 AC104653.2 AC104662.2
AC104695.4 AC104758.2 AC104758.5 AC104777.1 AC104794.2 AC104825.1 AC104961.1 AC104984.2 AC104985.1 AC104985.2 AC105020.6 AC105105.1 AC105105.2 AC105105.3 AC105137.2 AC105219.2 AC105275.2 AC105345.1 AC105362.1 AC105389.1 AC105390.1 AC105924.1 AC105935.1 AC106028.2 AC106028.4
AC106028.5 AC106037.3 AC106738.1 AC106739.1 AC106744.2 AC106745.1 AC106782.5 AC106789.1 AC106791.2 AC106795.3 AC106795.5 AC106799.1 AC106858.1 AC106864.1 AC106870.1 AC106871.1 AC106874.1 AC106900.1 AC107074.1 AC107241.1 AC107308.1 AC107373.2 AC107463.1 AC107884.2 AC107892.1
AC107909.1 AC107909.2 AC108002.1 AC108134.2 AC108134.3 AC108136.1 AC108142.1 AC108448.1 AC108449.2 AC108449.3 AC108482.1 AC108488.1 AC108676.1 AC108693.2 AC108751.4 AC108868.2 AC109449.1 AC109471.1 AC109492.1 AC109597.2 AC110058.1 AC110285.2 AC110285.5 AC110285.6 AC110597.1
AC110716.1 AC110769.1 AC110769.2 AC110792.3 AC111149.2 AC111152.2 AC111170.1 AC111194.1 AC111198.1 AC112211.1 AC112219.1 AC112219.2 AC112220.2 AC112236.2 AC112484.1 AC112495.1 AC112721.2 AC112907.1 AC113146.1 AC113167.1 AC113189.1 AC113192.3 AC113398.2 AC113418.1 AC113608.2
AC114271.1 AC114316.1 AC114401.1 AC114488.3 AC114489.1 AC114546.2 AC114550.2 AC114730.1 AC114760.2 AC114763.2 AC114776.1 AC114803.1 AC114956.1 AC114956.3 AC115102.1 AC115618.1 AC115622.1 AC116021.1 AC116025.2 AC116036.2 AC116312.1 AC116348.3 AC116351.2 AC116609.2 AC116667.1
AC117383.1 AC117386.1 AC117386.2 AC117394.2 AC117465.1 AC117498.1 AC117500.3 AC117944.1 AC118344.1 AC118553.1 AC118658.1 AC118754.2 AC118755.1 AC118755.2 AC119396.1 AC119424.1 AC119427.1 AC119677.1 AC120024.1 AC120042.2 AC120114.2 AC120349.1 AC120498.9 AC121338.1 AC121338.2
AC121757.1 AC121761.2 AC121764.1 AC122136.1 AC122688.2 AC123595.1 AC123595.2 AC123768.2 AC123912.1 AC123912.2 AC124016.2 AC124067.1 AC124067.2 AC124067.4 AC124069.1 AC124276.1 AC124283.1 AC124283.3 AC124784.1 AC124861.1 AC124944.1 AC125494.1 AC125603.1 AC125603.3 AC125613.1
AC126118.1 AC126323.5 AC126323.6 AC126407.1 AC126696.1 AC126763.1 AC126773.6 AC127002.2 AC127024.2 AC127024.3 AC127024.5 AC127459.1 AC127496.5 AC127521.1 AC127522.1 AC128687.2 AC128709.1 AC128709.3 AC129492.2 AC130343.2 AC130371.1 AC130710.1 AC131009.2 AC131009.3 AC131210.1
AC131212.1 AC131235.3 AC131238.1 AC131254.2 AC131391.1 AC131934.1 AC131956.1 AC131971.1 AC132216.1 AC132872.1 AC132872.2 AC132872.3 AC133065.1 AC133106.1 AC133550.3 AC133552.5 AC133644.2 AC133794.1 AC133865.1 AC133919.1 AC134043.2 AC134312.1 AC134312.6 AC134349.1 AC134682.1
AC134772.1 AC135048.2 AC135048.3 AC135050.4 AC135050.5 AC135166.1 AC135178.4 AC135178.6 AC135279.4 AC135371.1 AC135388.1 AC135782.3 AC136475.2 AC136475.4 AC136475.5 AC136475.7 AC136698.1 AC137579.1 AC137579.2 AC137590.2 AC137630.2 AC137630.3 AC137834.2 AC138123.1 AC138207.4
AC138393.3 AC138466.1 AC138466.3 AC138512.1 AC138811.1 AC138932.2 AC138932.5 AC139149.1 AC139493.2 AC139530.1 AC139718.2 AC139887.1 AC142472.1 AC144450.1 AC144831.1 AC144836.1 AC145124.1 AC145207.1 AC145207.2 AC145207.7 AC145285.2 AC145285.3 AC145285.6 AC145423.2 AC145423.3
AC145625.1 AC147067.1 AC148477.4 AC211433.2 AC211476.2 AC231533.1 AC233280.1 AC233701.1 AC233702.9 AC233992.1 AC233992.3 AC234772.2 AC239799.1 AC239800.2 AC239868.3 AC241644.2 AC242426.2 AC242426.3 AC242842.1 AC242988.1 AC243547.2 AC243571.2 AC243585.1 AC243585.2 AC243773.2
AC243829.1 AC243829.2 AC243960.1 AC243960.3 AC243965.2 AC243967.3 AC244034.2 AC244093.3 AC244250.1 AC244453.1 AC244453.2 AC244517.9 AC245014.1 AC245014.3 AC245041.2 AC245052.1 AC245140.2 AC245884.8 AC246785.3 AC254629.1 AC254633.1 ACAA1 ACAA2 ACACA ACACB
ACAD10 ACAD11 ACAD8 ACAD9 ACADL ACADM ACADS ACADSB ACADVL ACAN ACAP1 ACAP2 ACAP3 ACAT1 ACAT2 ACBD3 ACBD4 ACBD5 ACBD7 ACCS ACD ACE ACE2 ACE2-DT ACER1
ACER2 ACER3 ACHE ACIN1 ACKR2 ACKR3 ACLY ACO1 ACO2 ACOT1 ACOT11 ACOT12 ACOT13 ACOT2 ACOT7 ACOT8 ACOT9 ACOX1 ACOX2 ACOX3 ACOXL ACP1 ACP2 ACP3 ACP5
ACP6 ACP7 ACRBP ACSBG1 ACSF2 ACSF3 ACSL1 ACSL3 ACSL4 ACSL5 ACSL6 ACSL6-AS1 ACSM1 ACSM2A ACSM3 ACSS1 ACSS2 ACSS3 ACTA1 ACTA2 ACTA2-AS1 ACTB ACTBL2 ACTG1 ACTG1P16
ACTG1P19 ACTG1P21 ACTG1P25 ACTL6A ACTL6B ACTL7A ACTL8 ACTMAP ACTN1 ACTN1-DT ACTN2 ACTN3 ACTN4 ACTN4P1 ACTR10 ACTR1A ACTR1B ACTR2 ACTR3 ACTR3-AS1 ACTR3B ACTR3C ACTR5 ACTR6 ACTR6P1
ACTR8 ACTRT3 ACVR1 ACVR1B ACVR1C ACVR2A ACVR2B ACVR2B-AS1 ACVRL1 ACY1 ACY3 ACYP1 ACYP2 AD000671.3 ADA ADA2 ADAM10 ADAM11 ADAM12 ADAM15 ADAM17 ADAM18 ADAM19 ADAM20P1 ADAM22
ADAM23 ADAM24P ADAM28 ADAM29 ADAM32 ADAM33 ADAM8 ADAM9 ADAMDEC1 ADAMTS1 ADAMTS10 ADAMTS12 ADAMTS13 ADAMTS14 ADAMTS15 ADAMTS16 ADAMTS16-DT ADAMTS17 ADAMTS18 ADAMTS19 ADAMTS2 ADAMTS20 ADAMTS3 ADAMTS4 ADAMTS5
ADAMTS6 ADAMTS7 ADAMTS7P4 ADAMTS9 ADAMTS9-AS2 ADAMTSL1 ADAMTSL2 ADAMTSL3 ADAMTSL4 ADAMTSL5 ADAP1 ADAP2 ADAR ADARB1 ADARB2 ADARB2-AS1 ADAT1 ADAT2 ADAT3 ADCK1 ADCK2 ADCK5 ADCY1 ADCY3 ADCY4
ADCY5 ADCY6 ADCY6-DT ADCY7 ADCY8 ADCY9 ADCYAP1 ADCYAP1R1 ADD1 ADD2 ADD3 ADD3-AS1 ADGB ADGB-DT ADGRA1 ADGRA2 ADGRA3 ADGRA3P1 ADGRB1 ADGRB2 ADGRB3 ADGRD1 ADGRE1 ADGRE2 ADGRE3
ADGRE5 ADGRF3 ADGRF4 ADGRF5 ADGRG1 ADGRG2 ADGRG3 ADGRG6 ADGRG7 ADGRL1 ADGRL1-AS1 ADGRL2 ADGRL3 ADGRL4 ADGRV1 ADH4 ADH5 ADH5P3 ADH6 ADH7 ADHFE1 ADI1 ADIPOQ ADIPOR1 ADIPOR2
ADIRF ADISSP ADK ADM ADM2 ADM5 ADNP ADNP-AS1 ADNP2 ADO ADORA1 ADORA2A ADORA2B ADORA3 ADPGK ADPGK-AS1 ADPRHL1 ADPRM ADPRS ADRA1A ADRA1B ADRA1D ADRA2A ADRA2B ADRA2C
ADRB1 ADRB3 ADRM1 ADSL ADSS1 ADSS2 ADTRP AEBP1 AEBP2 AEN AF064860.1 AF067845.5 AF107885.2 AF111167.1 AF111169.2 AF121898.1 AF124730.1 AF127936.1 AF129075.1 AF129075.2 AF129408.1 AF130359.1 AF131215.2 AF131215.7 AF131216.4
AF212831.1 AF213884.3 AF233439.2 AF279873.3 AFAP1 AFAP1L1 AFAP1L2 AFDN AFF1 AFF2 AFF3 AFF4 AFF4-DT AFG1L AFG2A AFG2B AFG3L1P AFG3L2 AFMID AFP AFTPH AGA AGAP1 AGAP1-IT1 AGAP11
AGAP2 AGAP2-AS1 AGAP3 AGBL1 AGBL2 AGBL3 AGBL4 AGBL4-AS1 AGBL5 AGBL5-AS1 AGER AGFG1 AGFG2 AGGF1 AGK AGK-DT AGL AGMAT AGMO AGO1 AGO2 AGO3 AGO4 AGPAT1 AGPAT2
AGPAT3 AGPAT4 AGPAT4-IT1 AGPAT5 AGPS AGPS-DT AGR2 AGR3 AGRN AGT AGTPBP1 AGTR1 AGTRAP AGXT AHCTF1 AHCY AHCYL1 AHCYL2 AHCYP7 AHDC1 AHI1 AHI1-DT AHNAK AHNAK2 AHR
AHRR AHSA1 AHSA2P AHSG AICDA AIDA AIDAP2 AIF1 AIF1L AIFM1 AIFM2 AIFM3 AIG1 AIG1P1 AIMP1 AIMP2 AIP AIPL1 AIRIM AIRN AJ003147.1 AJ003147.2 AJ006995.1 AJ009632.1 AJ009632.2
AJ239322.2 AJ239328.1 AJAP1 AJM1 AJUBA AK1 AK2 AK3 AK4 AK5 AK6 AK7 AK8 AK9 AKAIN1 AKAP1 AKAP1-DT AKAP10 AKAP11 AKAP12 AKAP13 AKAP17A AKAP19 AKAP2 AKAP3
AKAP5 AKAP6 AKAP7 AKAP8 AKAP8L AKAP9 AKIP1 AKIRIN1 AKIRIN2 AKNA AKNAD1 AKR1A1 AKR1B1 AKR1B10 AKR1B15 AKR1C1 AKR1C2 AKR1C3 AKR1C4 AKR1D1 AKR1E2 AKR7A2 AKT1 AKT1S1 AKT2
AKT3 AKTIP AL008635.1 AL008636.1 AL008718.2 AL008721.2 AL009181.1 AL020994.1 AL020996.1 AL020997.2 AL020997.3 AL021026.1 AL021408.1 AL021578.1 AL021878.2 AL022157.1 AL022313.2 AL022313.4 AL022315.1 AL022318.1 AL022323.4 AL022328.1 AL022328.3 AL022329.2 AL022724.2
AL023693.1 AL023803.3 AL023806.1 AL023881.1 AL024474.2 AL024497.1 AL031123.2 AL031275.1 AL031280.1 AL031432.3 AL031587.4 AL031658.2 AL031665.2 AL031666.3 AL031668.1 AL031670.1 AL031687.1 AL031710.2 AL031768.1 AL031772.1 AL031773.1 AL031848.1 AL031848.2 AL033381.1 AL033381.2
AL033384.1 AL033504.1 AL033528.2 AL034349.1 AL034374.1 AL034428.1 AL034548.1 AL035250.2 AL035404.2 AL035420.3 AL035425.2 AL035427.1 AL035458.2 AL035658.1 AL035701.1 AL049536.1 AL049539.1 AL049555.1 AL049569.1 AL049597.2 AL049775.2 AL049775.3 AL049777.1 AL049780.2 AL049794.2
AL049796.1 AL049836.2 AL049840.4 AL049840.6 AL049869.2 AL049874.3 AL050320.1 AL050343.2 AL050403.2 AL078581.3 AL078587.1 AL078590.1 AL078599.2 AL078612.1 AL079307.2 AL079343.1 AL080276.2 AL096869.3 AL109610.1 AL109614.1 AL109741.3 AL109811.1 AL109811.4 AL109945.1 AL109976.1
AL110115.2 AL110292.1 AL117328.2 AL117332.1 AL117335.1 AL117341.1 AL117378.1 AL117378.2 AL117379.1 AL118522.1 AL118556.1 AL118558.3 AL121578.3 AL121612.1 AL121652.1 AL121672.1 AL121672.3 AL121759.1 AL121759.2 AL121761.1 AL121768.1 AL121790.1 AL121790.2 AL121796.1 AL121820.2
AL121829.2 AL121845.4 AL121890.3 AL121890.5 AL121892.1 AL121904.1 AL121906.1 AL121917.2 AL121944.1 AL121970.1 AL121985.1 AL121987.1 AL121988.1 AL121992.2 AL122023.1 AL122125.1 AL132642.1 AL132655.3 AL132711.1 AL132712.1 AL132801.1 AL132857.1 AL133215.3 AL133240.1 AL133260.2
AL133268.2 AL133268.3 AL133299.1 AL133304.1 AL133304.2 AL133343.1 AL133346.1 AL133370.1 AL133396.2 AL133410.1 AL133410.2 AL133481.1 AL133551.1 AL135786.2 AL135787.1 AL135818.1 AL135818.2 AL135905.1 AL135910.1 AL135937.1 AL135960.1 AL136038.2 AL136090.1 AL136115.1 AL136115.2
AL136131.3 AL136164.4 AL136172.1 AL136295.2 AL136298.1 AL136301.1 AL136307.1 AL136309.4 AL136361.1 AL136526.1 AL136964.1 AL136982.7 AL136987.1 AL137009.1 AL137027.1 AL137060.3 AL137071.1 AL137078.2 AL137141.1 AL137224.1 AL137230.1 AL137784.2 AL137796.1 AL137802.2 AL137856.1
AL138686.1 AL138759.1 AL138760.1 AL138762.1 AL138767.1 AL138767.2 AL138831.1 AL138831.2 AL138885.2 AL138899.1 AL138916.2 AL138955.1 AL138963.4 AL138966.2 AL138995.1 AL139035.1 AL139099.1 AL139099.4 AL139118.1 AL139124.1 AL139142.1 AL139161.1 AL139246.1 AL139246.4 AL139246.5
AL139280.1 AL139286.2 AL139288.1 AL139327.2 AL139348.1 AL139383.1 AL139384.2 AL139412.1 AL139420.2 AL139424.1 AL139807.1 AL157373.2 AL157392.3 AL157392.5 AL157400.3 AL157400.5 AL157413.1 AL157762.1 AL157813.1 AL157832.1 AL157871.5 AL157888.1 AL157904.1 AL157937.1 AL157944.1
AL158055.1 AL158071.4 AL158151.2 AL158151.3 AL158151.4 AL158152.2 AL158207.2 AL158211.2 AL158211.3 AL158817.1 AL158832.1 AL158835.2 AL158847.1 AL160004.1 AL160006.1 AL160286.2 AL160286.3 AL160290.1 AL160291.1 AL160313.1 AL160408.2 AL160408.4 AL160411.1 AL161421.1 AL161638.2
AL161640.1 AL161668.1 AL161668.4 AL161669.1 AL161669.3 AL161729.1 AL161729.2 AL161729.4 AL161747.2 AL161756.1 AL161757.2 AL161772.1 AL161785.2 AL161785.3 AL161937.1 AL162151.1 AL162171.1 AL162231.2 AL162253.1 AL162258.2 AL162311.3 AL162384.1 AL162386.2 AL162391.1 AL162400.1
AL162412.1 AL162497.1 AL162591.2 AL162595.2 AL162713.1 AL162726.1 AL162727.1 AL163953.1 AL163973.3 AL352979.2 AL352984.1 AL353150.1 AL353600.1 AL353608.1 AL353612.1 AL353622.2 AL353651.1 AL353708.1 AL353708.3 AL353732.1 AL353740.1 AL353771.1 AL353801.3 AL353803.4 AL353803.5
AL354707.1 AL354824.1 AL354836.1 AL354861.3 AL354892.1 AL354919.1 AL354919.2 AL354949.1 AL354979.1 AL355001.2 AL355073.1 AL355075.3 AL355075.4 AL355076.2 AL355102.5 AL355112.1 AL355297.2 AL355297.3 AL355303.1 AL355306.2 AL355310.1 AL355472.2 AL355482.1 AL355490.2 AL355526.1
AL355803.1 AL355974.1 AL356017.1 AL356019.1 AL356289.1 AL356309.1 AL356309.2 AL356310.1 AL356311.1 AL356441.1 AL356488.2 AL356489.1 AL356652.1 AL356859.1 AL357033.1 AL357033.3 AL357054.3 AL357054.4 AL357078.1 AL357127.1 AL357140.2 AL357314.1 AL357500.1 AL357514.1 AL357518.1
AL357673.2 AL357874.2 AL358115.1 AL358334.1 AL358472.3 AL358472.4 AL358473.1 AL358613.2 AL358781.1 AL358790.1 AL358933.1 AL358937.1 AL359182.1 AL359232.1 AL359238.1 AL359258.2 AL359317.1 AL359397.1 AL359532.1 AL359636.1 AL359693.1 AL359697.1 AL359706.1 AL359710.1 AL359711.2
AL359764.1 AL359771.1 AL359878.1 AL359880.1 AL359915.1 AL359979.1 AL360012.1 AL360157.1 AL360182.2 AL360268.1 AL360268.2 AL360270.1 AL360270.2 AL360270.3 AL365181.4 AL365295.1 AL365356.4 AL365436.2 AL390066.1 AL390195.1 AL390254.1 AL390294.1 AL390728.5 AL390728.6 AL390816.1
AL390816.2 AL390835.1 AL390860.1 AL390866.1 AL390962.1 AL391069.1 AL391069.3 AL391262.1 AL391421.1 AL391645.1 AL391834.1 AL391834.2 AL391863.2 AL392023.1 AL392046.1 AL392083.1 AL392089.1 AL392172.1 AL442067.2 AL442071.1 AL442128.2 AL442638.1 AL445074.1 AL445190.1 AL445223.1
AL445237.1 AL445309.1 AL445430.2 AL445471.2 AL445490.1 AL445645.1 AL445649.1 AL445685.1 AL449266.1 AL449423.1 AL450003.1 AL450267.1 AL450344.3 AL450468.1 AL450468.2 AL450992.1 AL451007.2 AL451042.1 AL451069.2 AL451085.1 AL451137.2 AL499627.1 AL499627.2 AL512288.1 AL512380.2
